protection from natural killer cell mediated cytotoxicity
Sus scrofa, Gene Ontology annotations

The process of protecting a cell from natural killer cell mediated cytotoxicity.

Identifier: GO:0042270
Synonyms: protection from natural killer cell mediated cell death; protection from natural killer cell mediated cell killing; protection from NK cell mediated cell death; protection from NK cell mediated cell killing; protection from NK cell mediated cytotoxicity
Parent terms: is a negative regulation of natural killer cell mediated cytotoxicity
Aspect: biological process
Evidence codes: IEA electronic annotation

Genes annotated directly (1):
- SERPINB9 (serpin family B member 9): involved in, IEA
